Gene set: Hirsutism
Species: Homo sapiens
Database: Harmonizome dataset DisGeNET Gene-Phenotype Associations
Description: Abnormally increased hair growth referring to a male pattern of body hair (androgenic hair). (Human Phenotype Ontology, HP_0001007)
Link: https://www.disgenet.org/browser/0/1/0/C0019572
Set type: phenotype
Association: gene-phenotype associations curated from genetic association studies
Measurement: genetic association by data aggregation from genome-wide association and other genetic association studies

Genes (86):
SRCAP, UBA5, AIP, ADAMTS2, BMP15, MMP14, POR, LRPPRC, FLNA, CCDC28B, WAC, DDX3X, VPS33A, BSCL2, SMARCB1, HDAC8, CACNA1G, H6PD, CYP11B1, RIN2, GNS, LMNA, TBX15, KDM6A, OFD1,
NKX6-2, GUSB, NANS, ASXL1, CDK5, HGSNAT, KCNH1, SGSH, FRMD4A, CREBBP, WNT4, TAF6, PAPSS2, ABCC9, LMNB2, BBS1, XYLT1, SMARCA4, POLR3A, NR3C1, NAGLU, FUCA1, CAV1, SMC3, SMARCD2,
KMT2D, FSHR, ARSB, CCBE1, NIPBL, FGFR2, PRKACA, MMP2, DHX30, POMC, PRKAR1A, WDR81, KMT2A, SMC1A, SETD2, ABCA5, ARX, ERCC6, IDUA, SHROOM4, HSD3B2, ADNP, PPARG, CEP120, EP300,
NOTCH2, LIMS1, AGPAT2, UBE2A, BCL2, BCL11B, MAB21L1, USP8, TBCD, PLAA, AIMP2
